Organism: Gallus gallus
Source: miEAA, miRBase Seed family mature

microRNAs (1):
gga-miR-1592

microRNA set: ACUGCCU
